# Glycine encephalopathy

Organism: Homo sapiens
Source: Enrichr library Rare Diseases GeneRIF Gene Lists
Set type: genes associated with a disease
Resource: https://www.ncbi.nlm.nih.gov/gene/about-generif

Genes (24):
- SCN8A (sodium voltage-gated channel alpha subunit 8)
- GLDC (glycine decarboxylase)
- GPHN (gephyrin)
- LIPT2 (lipoyl(octanoyl) transferase 2)
- SCN2A (sodium voltage-gated channel alpha subunit 2)
- AMT (aminomethyltransferase)
- BOLA3 (bolA family member 3)
- SLC25A15 (solute carrier family 25 member 15)
- LIAS (lipoic acid synthetase)
- SCN1A (sodium voltage-gated channel alpha subunit 1)
- KCNQ2 (potassium voltage-gated channel subfamily Q member 2)
- SLC6A9 (solute carrier family 6 member 9)
- PCDH19 (protocadherin 19)
- GCSH (glycine cleavage system protein H)
- ARHGEF9 (Cdc42 guanine nucleotide exchange factor 9)
- GLRX5 (glutaredoxin 5)
- GRIN2A (glutamate ionotropic receptor NMDA type subunit 2A)
- NFU1 (NFU1 iron-sulfur cluster scaffold)
- GRIN2B (glutamate ionotropic receptor NMDA type subunit 2B)
- STXBP1 (syntaxin binding protein 1)
- SLC2A1 (solute carrier family 2 member 1)
- SLC9A6 (solute carrier family 9 member A6)
- GRIN2D (glutamate ionotropic receptor NMDA type subunit 2D)
- POLG (DNA polymerase gamma, catalytic subunit)
